Organism: Mus musculus
Source: MSigDB 2026.2.Mm, Mammalian Phenotype Ontology

Members (26):
Nhlh2, Tacr3, Grem2, Tac2, Ghr, Nr2f2, Csf2, Drd2, Nr2c2, Nos2, Akr1c18, Fshr, Ube2q1, Bmi1, Csf1r, Scd1, Il2rg, Kdm3b, Bmpr1b, Hoxa5, Nos3, Uchl1, Agpat1, Lep, Tnfaip3,
Adcyap1r1

Set: MP_PROLONGED_DIESTRUS
increase in the length of the diestrous phase of the estrous cycle in female animals
Exact source: MP:0009011
